triosephosphate isomerase deficiency pathway
Homo sapiens, Rat Genome Database Pathway Ontology annotations

The rare autosomal recessive condition is caused by mutations in the triosephosphate isomerase enzyme involved in glycolysis/gluconeogenesis metabolic pathways.

Identifier: PW:0001628
Parent terms: is a inborn error of carbohydrate metabolism pathway
Evidence codes: EXP inferred from experiment

Genes annotated directly: EXP from SMPDB (22):
ALDOA, BPGM, ENO1, FBP1, G6PC1, GALM, GAPDH, GPI, HK2, LDHAL6A, MDH2, MPC1, PANK1, PC, PCK1, PGAM1, PGAM2, PGM1, SLC25A11, SLC2A2, SLC37A4, TPI1
